Organism: Homo sapiens
Source: Probes & Drugs

Targets (4):
- ADRA1A (adrenoceptor alpha 1A): biochemical pActivity 5.32
- ADRA1B (adrenoceptor alpha 1B): biochemical pActivity 5.32
- ADRA1D (adrenoceptor alpha 1D): biochemical pActivity 5.32
- DRD4 (dopamine receptor D4): biochemical pActivity 6.55

Compound: PD217904
